# left lung rudiment mesenchyme

Organism: Mus musculus
Source: Alliance of Genome Resources curated wild-type expression
Aspect: anatomical structure

Genes expressed here (7):
- Hoxb8 (homeobox B8): (TS19, RNA in situ) PMID:22711520
- Fgf10 (fibroblast growth factor 10): (TS17, RNA in situ) PMID:9428423; (TS19, RNA in situ) PMID:9428423; 1 more
- Foxf1 (forkhead box F1): (TS17, RNA in situ) PMID:11493558; (TS19, RNA in situ) PMID:11493558
- Aldh1a2 (aldehyde dehydrogenase family 1, subfamily A2): (TS16, RNA in situ) PMID:10862743; (TS15, RNA in situ) PMID:10862743
- Ptch1 (patched 1): (TS19, RNA in situ) PMID:11493558
- Nr2f2 (nuclear receptor subfamily 2, group F, member 2): (TS19, RNA in situ) PMID:10862743
- Col18a1 (collagen, type XVIII, alpha 1): (TS17, immunohistochemistry) PMID:11290296

Identifier: EMAPA:16730
Parent terms: is a lung rudiment mesenchyme; part of left lung rudiment
Child terms with annotated genes: left lung rudiment lobar bronchus mesenchyme (2)
